methylenetetrahydrofolate reductase [NAD(P)H] activity
Bos taurus, Gene Ontology annotations

Catalysis of the reaction: (6S)-5-methyl-5,6,7,8-tetrahydrofolate + NAD(P)+ = (6R)-5,10-methylene-5,6,7,8-tetrahydrofolate + NAD(P)H + H+.

Identifier: GO:0004489
Synonyms: 5,10-methylenetetrahydrofolate reductase (FADH) activity; 5,10-methylenetetrahydrofolate reductase (FADH2) activity
Parent terms: is a oxidoreductase activity, acting on the CH-NH group of donors, NAD or NADP as acceptor
Child terms with annotated genes: methylenetetrahydrofolate reductase (NADPH) activity (1)
Aspect: molecular function
Evidence codes: IBA biological aspect of ancestor; IEA electronic annotation

Genes annotated directly (1):
- MTHFR (methylenetetrahydrofolate reductase): enables, IEA; IBA
